Organism: Mus musculus
Source: TFLink, small- and large-scale evidence

Targets (31):
- Jun (Jun proto-oncogene, AP-1 transcription factor subunit)
- Tlr13 (toll-like receptor 13)
- Flt4 (FMS-like tyrosine kinase 4)
- Hmox1 (heme oxygenase 1)
- Krt8 (keratin 8)
- Nab2 (Ngfi-A binding protein 2)
- Egr1 (early growth response 1)
- Setdb1 (SET domain, bifurcated 1)
- Etv4 (ets variant 4)
- Sh2d1a (SH2 domain containing 1A)
- Pcyt1a (phosphate cytidylyltransferase 1, choline, alpha isoform)
- Ifne (interferon epsilon)
- Cdkn2a (cyclin dependent kinase inhibitor 2A)
- Cd4 (CD4 antigen)
- Nos2 (nitric oxide synthase 2, inducible)
- Hmox2 (heme oxygenase 2)
- Stab1 (stabilin 1)
- Mdm2 (MDM2 proto-oncogene)
- Csf3r (colony stimulating factor 3 receptor)
- Bcl2l1 (BCL2-like 1)
- Nanos2 (nanos C2HC-type zinc finger 2)
- Erg (ETS transcription factor)
- Flii (flightless I actin binding protein)
- Cdk1 (cyclin dependent kinase 1)
- Il12b (interleukin 12b)
- Dusp6 (dual specificity phosphatase 6)
- Tie1 (tyrosine kinase with immunoglobulin-like and EGF-like domains 1)
- Fli1 (Fli1 proto-oncogene, ETS transcription factor)
- Csf1r (colony stimulating factor 1 receptor)
- Kcnh2 (potassium voltage-gated channel, subfamily H (eag-related), member 2)
- Kit (Kit proto-oncogene receptor tyrosine kinase)

Transcription factor: Ets2 (Ets proto-oncogene 2, transcription factor)
